FKBP7 (Homo sapiens): relations recorded in curated interaction databases

FKBP7 interacts with ABHD16A (IntAct/BioGRID) [PMID 32296183]; ACOT11 (BioGRID) [PMID 33961781]; ADIPOQ (IntAct/BioGRID) [PMID 32296183]; ALDOA (BioGRID) [PMID 26344197]; ALDOC (BioGRID) [PMID 26344197]; AP1M1 (IntAct/BioGRID) [PMID 32296183]; APOD (IntAct/BioGRID) [PMID 32296183]; ASPH (IntAct/BioGRID) [PMID 32296183]; ATP5PF (BioGRID) [PMID 26344197]; B3GNT8 (BioGRID) [PMID 33961781]; BMP10 (IntAct/BioGRID) [PMID 32296183]; BRICD5 (IntAct/BioGRID) [PMID 32296183]; C12orf57 (BioGRID) [PMID 22939629]; CARHSP1 (BioGRID) [PMID 26344197]; CDIPT (IntAct/BioGRID) [PMID 32296183]; CERCAM (IntAct/BioGRID) [PMID 32296183]; CFTR (IntAct) [PMID 35156780]; CHST15 (BioGRID) [PMID 33961781]; CIAO2A (IntAct/BioGRID) [PMID 32296183]; CLCA4 (BioGRID) [PMID 32296183]; CLDN19 (IntAct/BioGRID) [PMID 32296183]; CST9L (BioGRID) [PMID 33961781]; CTSA (BioGRID) [PMID 32296183]; CXCL16 (BioGRID) [PMID 32296183]; DEFA5 (IntAct/BioGRID) [PMID 28514442, 33961781].
FKBP7 interacts with DIABLO (IntAct/BioGRID) [PMID 32296183]; DUT (BioGRID) [PMID 26344197]; EFNA2 (BioGRID) [PMID 33961781]; ENO1 (BioGRID) [PMID 26344197]; ENO2 (BioGRID) [PMID 26344197]; ERLEC1 (BioGRID) [PMID 33961781]; FAM3C (IntAct/BioGRID) [PMID 32296183]; FARS2 (IntAct/BioGRID) [PMID 32296183]; FGFBP2 (BioGRID) [PMID 33961781]; GET3 (IntAct/BioGRID) [PMID 32296183]; GPR20 (IntAct) [PMID 22665516]; GSTO1 (BioGRID) [PMID 26344197]; H4C7 (IntAct/BioGRID) [PMID 32296183]; HGF (IntAct/BioGRID) [PMID 26186194, 28514442, 33961781]; HHATL (IntAct/BioGRID) [PMID 32296183]; HINT1 (BioGRID) [PMID 26344197]; HSBP1L1 (IntAct/BioGRID) [PMID 32296183]; IER3 (IntAct/BioGRID) [PMID 32296183]; IFITM3 (IntAct/BioGRID) [PMID 32296183]; IFNA21 (BioGRID) [PMID 33961781]; IRF2 (IntAct/BioGRID) [PMID 21988832]; JOSD2 (IntAct/BioGRID) [PMID 32296183]; KCNK3 (IntAct) [PMID 36012204]; LAT (IntAct/BioGRID) [PMID 32296183]; LCN9 (BioGRID) [PMID 33961781].
FKBP7 interacts with LYZL2 (IntAct/BioGRID) [PMID 28514442, 33961781]; MAN2B2 (IntAct/BioGRID) [PMID 32296183]; MIEF2 (IntAct/BioGRID) [PMID 32296183]; MMP19 (BioGRID) [PMID 33961781]; MRM1 (IntAct/BioGRID) [PMID 32296183]; MYORG (IntAct/BioGRID) [PMID 28514442, 33961781]; NFU1 (IntAct/BioGRID) [PMID 32296183]; NPFFR2 (IntAct/BioGRID) [PMID 32296183]; OCIAD1 (IntAct/BioGRID) [PMID 32296183]; OXNAD1 (IntAct/BioGRID) [PMID 32296183]; P2RX2 (IntAct/BioGRID) [PMID 28514442, 33961781]; PBX3 (IntAct/BioGRID) [PMID 32296183]; PCYT1A (IntAct/BioGRID) [PMID 32296183]; PEX19 (IntAct/BioGRID) [PMID 25416956]; PLPP6 (IntAct/BioGRID) [PMID 32296183]; POU5F1 (BioGRID) [PMID 21151833]; PPA1 (BioGRID) [PMID 26344197]; PPIF (IntAct/BioGRID) [PMID 32296183]; PRMT6 (IntAct/BioGRID) [PMID 23455924]; PTCD1 (IntAct/BioGRID) [PMID 32296183]; PTPN9 (IntAct/BioGRID) [PMID 32296183]; RBFA (IntAct/BioGRID) [PMID 32296183]; RPRM (IntAct/BioGRID) [PMID 32296183]; RUSF1 (IntAct/BioGRID) [PMID 32296183]; SGTA (IntAct/BioGRID) [PMID 25416956, 32296183].
FKBP7 interacts with SLC38A7 (IntAct/BioGRID) [PMID 32296183]; SLC7A14 (IntAct/BioGRID) [PMID 32296183]; SNX1 (IntAct/BioGRID) [PMID 32296183]; SNX12 (IntAct/BioGRID) [PMID 32296183]; SOD1 (BioGRID) [PMID 26344197]; SPACA3 (IntAct/BioGRID) [PMID 28514442, 33961781]; ST14 (BioGRID) [PMID 33961781]; STX7 (IntAct/BioGRID) [PMID 32296183]; STX8 (IntAct/BioGRID) [PMID 32296183]; SUCLA2 (IntAct/BioGRID) [PMID 32296183]; TARS2 (IntAct/BioGRID) [PMID 32296183]; TCP11X2 (BioGRID) [PMID 32296183]; TGOLN2 (BioGRID) [PMID 35696571]; THAP4 (IntAct/BioGRID) [PMID 32296183]; THSD7B (IntAct/BioGRID) [PMID 32296183]; TKT (BioGRID) [PMID 26344197]; TMEM108 (IntAct/BioGRID) [PMID 32296183]; TMEM120B (IntAct/BioGRID) [PMID 32296183]; TMEM229B (IntAct/BioGRID) [PMID 32296183]; TMEM239 (IntAct/BioGRID) [PMID 32296183]; TMEM54 (IntAct/BioGRID) [PMID 32296183]; TMEM86A (IntAct/BioGRID) [PMID 32296183]; TMEM86B (IntAct/BioGRID) [PMID 32296183]; TMEM97 (IntAct/BioGRID) [PMID 32296183]; TRAM1L1 (IntAct/BioGRID) [PMID 32296183].
FKBP7 interacts with TRIM67 (BioGRID) [PMID 36215168]; TSPAN2 (IntAct/BioGRID) [PMID 32296183]; TTPA (IntAct/BioGRID) [PMID 32296183]; TTR (BioGRID) [PMID 33961781]; TXNDC12 (IntAct/BioGRID) [PMID 32296183]; UBIAD1 (IntAct/BioGRID) [PMID 32296183]; UBQLN4 (BioGRID) [PMID 11162551]; UPK1B (IntAct/BioGRID) [PMID 32296183]; VSTM4 (IntAct/BioGRID) [PMID 32296183]; WFDC2 (IntAct/BioGRID) [PMID 28514442, 32296183, 33961781]; WIPI2 (IntAct/BioGRID) [PMID 32296183]; YIPF6 (IntAct/BioGRID) [PMID 32296183]; ZFPL1 (IntAct/BioGRID) [PMID 32296183].